# positive regulation of intracellular transport of viral material (GO:1901254)

Organism: Homo sapiens
Source: miEAA, GO Annotations indirect mature

microRNAs (6):
- hsa-miR-101-3p
- hsa-miR-129-5p
- hsa-miR-130b-3p
- hsa-miR-21-5p
- hsa-miR-221-3p
- hsa-miR-374a-5p
